# T2 hypointense basal ganglia

Organism: Homo sapiens
Source: Human Phenotype Ontology gene annotations

A darker than expected T2 signal on magnetic resonance imaging (MRI) of the basal ganglia. This term refers to a diffuse hypointensity affecting all of the basal ganglia.

Genes with this phenotype in their diseases (3):
- VPS11 (VPS11 core subunit of CORVET and HOPS complexes): dystonia 32 (OMIM:619637, 1/1)
- GLB1 (galactosidase beta 1): GM1 gangliosidosis type 1 (ORPHA:79255, frequent)
- GCDH (glutaryl-CoA dehydrogenase): Glutaryl-CoA dehydrogenase deficiency (ORPHA:25, frequent)

Identifier: HP:0012753
Parent terms: is a Abnormal basal ganglia MRI signal intensity
